microRNA set: hydroxylysine biosynthetic process (GO:0046947)
Species: Mus musculus
Database: miEAA, GO Annotations indirect mature

microRNAs (3):
mmu-miR-181a-5p, mmu-miR-124-3p, mmu-miR-24-3p
